Organism: Macaca mulatta
Source: Gene Ontology annotations
Aspect: cellular component
Evidence codes: IBA biological aspect of ancestor; IEA electronic annotation

Genes annotated directly (5):
- CD2BP2 (CD2 cytoplasmic tail binding protein 2): part of, IEA; IBA
- SNRPE (small nuclear ribonucleoprotein polypeptide E): part of, IBA; IEA
- TSSC4 (tumor suppressing subtransferable candidate 4): part of, IBA | is active in, IEA
- TXNL4A (thioredoxin like 4A): part of, IBA; IEA
- TXNL4B (thioredoxin like 4B): part of, IBA; IEA

Genes annotated directly: part of, IBA (9):
- A0A5F7ZYR7
- A0A5F8ABQ2
- AAR2 (AAR2 splicing factor)
- SNRPB (small nuclear ribonucleoprotein polypeptides B and B1)
- SNRPD1 (small nuclear ribonucleoprotein D1 polypeptide)
- SNRPD2 (small nuclear ribonucleoprotein D2 polypeptide)
- SNRPD3 (small nuclear ribonucleoprotein D3 polypeptide)
- SNRPG (small nuclear ribonucleoprotein polypeptide G)
- SNRPN (small nuclear ribonucleoprotein polypeptide N)

Genes annotated directly: part of, IEA (4):
DDX23, LOC719351, SNRNP200, SNRNP40

GO term: U5 snRNP
A ribonucleoprotein complex that contains small nuclear RNA U5, a heptameric ring of Sm proteins, as well as several proteins that are unique to the U5 snRNP, most of which remain associated with the U5 snRNA both while the U5 snRNP is free or assembled into a series of spliceosomal complexes.
Identifier: GO:0005682
Synonyms: snRNP U5
Parent terms: is a spliceosomal snRNP complex
